# MDAMB453 (part 1 of 2)

Organism: Homo sapiens
Source: Harmonizome dataset Heiser et al., PNAS, 2011 Cell Line Gene Expression Profiles
Set type: cell line
Association: gene-cell line associations by differential expression of gene across cell lines
Measurement: gene expression by microarray

High expression (3682):
ITGAX, NLRP14, WNT1, KCNA4, ACTN2, NYX, LOXHD1, CSDC2, IFNW1, OR4D6, OTOP2, ACSBG2, TPPP2, TAAR8, HK3, CNTD1, CRHR2, CCDC27, CLEC4C, F2RL3, KLF1, NOX3, S100Z, HHATL, CTLA4,
CDR2L, KCNK4, OR51V1, MATN4, SPTBN5, GP1BA, STAB2, OR9Q1, UGT3A1, TSPAN32, TULP1, DDX4, FGF14, TRPM5, SPNS3, DNAH9, GGN, NLRP13, MADCAM1, HIRIP3, GRP, AIRE, TUSC1, ANKK1, ACVRL1,
SPP2, HAPLN4, ABCG4, GADL1, ELOA2, GFAP, TMEM174, CCL1, NRAP, TNFSF14, KRT25, IGFL4, SERPINA12, ADGRE3, RXFP2, NAPSA, SIX2, TEX101, SLAMF8, APOBEC1, TBX6, PIWIL1, POU2F2, HTR3B, GNB1L,
ARMC5, SLC1A7, PKD2L2, SEPTIN12, FKBP6, RAG2, CLRN1, KCNK10, VSX1, COL20A1, CHRNA4, HCRTR1, EXOC3L2, NLRC3, TGM7, ATP2A1, SLC16A8, OR7G1, GPR65, ITGAE, ARHGAP9, CYP7A1, ZAN, SPHK2, DLGAP2,
PLA2G4D, GZMK, CCT8L2, NHERF4, SLC9A5, CASP12, OR1J1, GNRH1, NLRP8, OR1G1, MAFA, CAPN12, CCL25, P2RX1, TAGLN3, COX6A2, MYH11, CLEC4G, ITIH3, LRRC25, MAMDC4, ACTRT1, CETP, IHO1, TTC16,
SAMD11, SLC10A2, FRMD7, C6, VSX2, RNF183, ALDOB, TECTA, CYS1, PARD6A, LECT2, GATA1, HHLA2, OR8B8, CRH, OR10Q1, SLC39A5, WFDC9, NXF3, CLEC4M, SLC13A5, KCTD2, DES, SIGLEC10, KLHL6,
APOC2, LRRC19, WAS, TAMALIN, CIMAP1A, TEKT5, AMHR2, MYF6, IL2RB, P2RX3, DCC, G6PC1, CLC, KRTAP19-4, CHRNA2, PRLHR, MMP27, CYP17A1, IGHM, BIRC7, LCE1F, CYLC2, XCR1, GPR82, CYP3A43,
PTCRA, CACNA1F, CACNA1S, CNR2, FNDC8, AMH, LYPD2, ANXA13, KLHL34, LCP2, PPP1R2C, SLC17A8, RYR1, ELAVL4, GDF3, NIBAN3, ZSCAN1, ARR3, NPHS2, ATP6V1G3, XPNPEP2, CNGB3, MS4A12, CALR3, DNAI2,
RDH8, SLC4A1, LDHAL6A, ZAP70, SOX1, REN, TMEM95, VPREB1, POU2AF1, SFRP5, CXCL9, OR4K17, CPNE6, ESPNL, MS4A6A, KLHL17, CAGE1, CHST5, PRSS36, SLC14A2, FGF8, GNAT1, CLDND2, ZFYVE19, ZNF683,
LDHAL6B, PPARD, ASPN, GML, RETN, MMD2, ABCG5, ACTL6B, GLT6D1, CD4, HNF1B, ADGRA1, NR0B2, CNMD, SLC25A34, NEUROG3, UNC45B, IL3, CD79A, SERPINF2, OTOF, SLC22A6, ABCA9, TMEM132E, ZAR1,
SPACA3, DCT, SLC6A13, MRO, SLA2, IL36R, FOXF1, KCNV2, PLVAP, GLRA1, CCDC106, TMEM190, MYH3, CCDC24, OGN, PTPN7, KRT24, DHH, TNFRSF4, TRARG1, OR4C15, OR2A12, SCN11A, PIK3R2, H1-9P,
CTDSP1, RAX, YPEL4, PI16, PPP3R2, TFAP2E, SLC32A1, SALL3, SAMD7, SEPTIN1, KLB, TNK2, DUOXA2, MNX1, KRT39, TBPL2, GRM7, SPATA9, AQP6, DACT3, BCL6B, ANGPTL6, GLT1D1, STAB1, DLEC1,
BTBD16, ATP4A, NLGN3, TPSD1, CLEC10A, NLRP6, MRGPRD, DRC5, NOS1, GJA4, COMP, AVP, PCSK4, TRIM42, CD3G, HSD17B3, SEMG2, TRPM1, APOB, FCER2, PDIA2, MYH13, TTLL2, OLIG1, HSPB9,
PHOX2A, NOX1, KLRB1, CLDN14, SIGLEC15, TEX9, ACTL7B, TMEM35A, FGF3, SPIB, GPR88, OTUD7A, SLC22A9, GFRA4, USH2A, NPFFR1, BARHL2, CD300LG, PKD1L3, ITLN1, ANKRD54, KERA, SEZ6L, CLEC4D, SH2D4B,
PRND, OR11H6, KCNK18, MYL2, FOXH1, SLC22A11, FAM20A, CSPG5, ADAD2, PKDREJ, CCDC78, ZNF785, OR4D2, MYBPC3, SCRT2, PROP1, TMC8, PODN, WNT9B, AQP8, HSPA12B, HORMAD2, CHRNA10, WFDC1, CD300LF,
C1QTNF5, IL21, ZIM3, PPP1R16B, SOX21, POU3F2, CCDC70, FSCN3, SLC8A3, ARVCF, CD27, DBH, SLC22A10, HTR3C, GPR32, SLC7A10, CHAT, DPP6, SIGLEC12, SHH, CAV3, OR6A2, FBXL22, CLEC1B, TBX21,
SLC12A3, RPH3A, GARIN4, MATN1, WDR87, CDH15, SIRT3, CD200R1, KRT82, OR5A2, TRIM54, COL22A1, NLRP12, PTPRC, CCDC81, BCAN, FCRL1, CHST13, SLC5A10, TAOK2, BPI, FOXP3, SHBG, CBLIF, ZNF784,
RPRML, HNF4A, CRX, IHH, ALK, LAMB4, PRSS33, OR6M1, SLC6A7, OR51Q1, AGTR2, TTLL12, ANGPTL1, ZSWIM2, SLAMF1, NR2E3, PPY, CACNA1E, FBXO24, FGF21, NR1I2, CCKBR, PNLIP, COX8C, MIOX,
FCN3, DPEP3, CA7, SYNPR, TMC3, GUCY2F, MMP17, PRG3, ALDH8A1, LRRC10, IGFALS, NCKAP1L, COLEC11, SLC22A7, OR52J3, ARMC7, PGLYRP1, KIF2B, ENPP7, AIF1, SPTBN4, CD79B, KRT73, TAS1R1, NLRP9,
ADCY4, PDZRN4, WFDC8, PAX1, CCL11, PROK2, SMYD1, SFTPB, OR4D5, SLC22A8, CCL24, SLC34A1, NAALADL1, MYOC, PYGM, CACNA1G, ACTN3, OR2C3, CBY2, TSGA10IP, HGFAC, CPNE9, ANKRD33, MEOX1, PIK3R5,
SCN2B, NOXA1, PRM3, NR2F1, DNAH3, WFIKKN1, NOTCH4, SRY, TBC1D21, GAD2, PSD, PPP1R3A, CNN1, PKLR, MYO15A, TMIGD2, KLK4, PRTN3, HDGFL1, TIPE2, KHDRBS2, SLCO1A2, GPR101, GZMM, HRC,
CKM, PRL, ASB12, TPH2, TGM6, RHO, HRH4, CA3, NES, APC2, RASGRP4, ATOH7, GDF2, KCNE5, GRB2, TTC9B, SCN4A, HAGHL, AEBP1, COL2A1, OR52N4, IL1R1, F2, ODF1, ZNF366,
ZIC3, HRG, MYH6, CNTN2, POU3F4, GALP, MAP4K1, OR2AT4, REM1, TEKTL1, PCDH8, ITPKA, PDE4C, H1-7, VWA3B, TLX2, NCDN, KLF17, PRDM13, IFNK, GCK, PDX1, SLC22A16, ARHGEF15, EGLN3,
RPL3L, DNAJC5G, GPR139, SPATC1, ZSCAN10, MYO1A, TEF, HIF3A, TEX13B, CACNA2D4, TBKBP1, FGF22, OR5AN1, MARCHF10, CABP4, FASLG, CDH20, PRX, INSM2, NPSR1, SLC6A18, OR2Z1, MIP, TKTL1, CABP7,
FOXR1, RAPSN, CILP, CD80, SCTR, RBP2, TNFSF8, FGF4, CHRNG, TMEM141, SAC3D1, TPRX1, DLL4, TRHR, OR8K3, TNNI1, ATG9B, SLC17A2, H1-8, SLC46A2, ARSF, OR5AS1, BTNL3, TEKT2, TMPRSS9,
ACOT12, TBC1D10B, TFDP3, TULP2, DGAT2L6, SHD, LYPD4, IFNB1, MAB21L2, ZCCHC13, E2F1, THEM5, TEX13A, NAALAD2, PDYN, RBMXL2, UBASH3A, SEMG1, NPBWR2, OSCAR, CD300C, AQP2, MASP1, POU1F1, CEND1,
CD6, GALNT9, TMED6, NCAN, GUCA1A, SUFU, PROK1, C1QTNF7, CRB2, GPR150, ADGRG4, OVCH1, GUCA2A, GPR61, SNPH, COX7A1, GPR119, GPR174, CCK, MIB2, GCAT, MYF5, CST5, TRIM40, SLC4A9,
PHF13, HTR2B, HTN3, TNMD, GYPA, ABRA, VENTX, LBX2, SHANK1, CCDC60, SEC14L3, OR52R1, SAMD14, OR56B4, DRD4, AQP10, SIT1, SOX8, KRT77, TRIM63, LDHC, LGALS14, ADGRD2, LILRA5, ZNRF4,
CCDC13, OR5T1, RIBC2, MPL, KRT72, LAGE3, GPR20, MAPK15, FZR1, SRPK3, NFATC2IP, DAO, MMP8, SPTA1, CYP46A1, CDH9, CCDC38, NXNL1, EDN3, CD7, MCAT, CD19, UCP3, ADAM18, DPEP2,
MMRN1, CTSG, ABCA7, IL17F, RUFY4, OR7G2, WNT8B, CSNK1A1L, HOXD1, MYOM2, MBD3, TSSK4, SERPINA9, FHOD1, FGF6, SCN10A, CRB3, SLC17A1, SLC5A2, ALLC, KCNN3, SSTR4, RD3, NPY6RP, MPO,
OR1I1, SPATA3, EPB42, TINAG, STMN4, ADAM2, E4F1, LIM2, ASB18, IRGC, ANKRD53, OTOP3, MYT1L, CHIT1, VWCE, CAMK1G, KIF25, CXCR3, CYP2C9, COLQ, RTL4, NTSR2, NGB, SYT4, CPNE5,
AMDHD2, LRRC45, SLC11A1, CSMD2, SERPINB10, MFAP4, IFNA8, SLC10A3, HAO2, ZNF653, GRM1, CLEC3B, CDX1, F10, KLK15, CD163, TRIML1, OSBPL5, KCNE2, AMT, DRC7, OR56A4, IL25, OR1E1, FBXW12,
DPYS, MAG, GPR25, GAST, GSX1, STRA8, LRIT1, NUDT18, SIGLEC8, EMD, CCL23, UBL4A, TMEM121B, CASR, ACTL7A, JPH4, TCP10L, TMC2, USH1G, GALR3, CHRND, ADAM33, GNG13, TOMM40L, ZNF747,
GIMAP5, CRYBB3, PAQR9, NKX2-8, OPRM1, GZMA, SP5, RHBDL1, PRR7, CTCFL, ZBP1, DLEU7, AANAT, PARVG, ECE2, LEP, MS4A10, CATSPER1, MMP21, TCHH, MYH2, GABRB1, COMTD1, RXFP4, TREH,
LTK, PURG, TIMD4, TYROBP, RNF113B, UNC93A, GRIA1, CREB3L3, GABRA1, CMTM2, SLC60A1, KAAG1, SELP, CIBAR2, OR10X1, NR5A1, NKD2, TPO, BMX, KISS1, GNGT2, NFAM1, CCL16, CLDN18, CMTM5,
PSTPIP1, HAPLN2, OR51D1, LRP5L, PPP1R14D, ENTHD1, SULT2A1, LYG2, CYP26C1, WNT10B, KLK1, UTS2R, FOXRED2, SPI1, PKMYT1, CABP1, EVI5L, MYBPC2, NT5C, NLRP4, FAM3A, SCG3, GGA1, OR4E2, OR8D1,
NKX3-2, IL4I1, KRTAP6-1, MMP26, TECTB, ESR2, KRTAP10-9, GUCY2C, FXYD1, DPEP1, CD5, ZNF775, BLK, MYH8, NPAS4, LHX3, SACK1C, UMOD, BBC3, SOAT2, DYRK1B, GALNT8, PAX2, FRMD1, MYO1F,
EIF4E3, SLAMF6, TPSG1, SIGLEC1, UTF1, KLF14, ADGRG3, LCN8, APOBEC2, NXF4, OTC, PHOX2B, RP1L1, FFAR1, SEC14L5, PLA2G6, ACP4, GPR151, OR6C76, RBPJL, MYOD1, BTN1A1, RIT2, TSNAXIP1, KRTAP12-1,
ISLR2, THAP8, GALR1, SPO11, SLC25A41, CCDC116, KRT36, OR52A4P, UTS2, ASB2, SLC3A1, PRKCG, TSSK6, PRDM14, SCARA5, TKTL2, CLDN5, STAC3, SLC36A3, NUBP2, OR10S1, MIXL1, GPBAR1, POU4F2, CCDC88B,
SLC6A19, UCN3, CHRNE, FCAMR, HSPB2, TSSK3, IL21R, KRT71, DNTT, CD84, ZDHHC19, FTCD, FCGR1A, OLIG3, TCP11, KLHL1, EDA, USHBP1, ATP4B, OTX2, SLC5A5, DUSP21, TAFAZZIN, TRPV2, OR10J5,
IDI2, CNGB1, RCVRN, RHOT2, HTR3E, HRK, TCF21, FOXN1, FCMR, SLC6A3, KCNG2, TMC1, ICAM4, ACRV1, CD93, GDPD4, AIFM3, MRAP, IL22, PDE1B, GAS2L2, HTR2C, HCRT, TIE1, VMO1,
TSGA13, SH2B1, SLC6A5, LMO2, OR10V1, IGLV6-57, ARSG, TP73, MYOG, PROC, APOH, TACR2, MOGAT3, SAG, GAL3ST3, COL10A1, NCR1, SLC6A1, FBXL9P, P2RY13, CELSR3, LENG1, PLEKHN1, SCN7A, IQCF2,
UTY, CRYBB1, ZNF662, F12, DNASE1L1, ZMYND15, IRAG2, GALNTL5, PHYHIP, GPR179, DNASE1L2, IGSF22, WFIKKN2, GARIN6, DPF3, GPA33, CDH22, SPOCK3, P2RY4, CD2, RLBP1, CD247, FGFR4, HS3ST4, NRN1L,
PITX3, HBZ, SRMS, SLC30A10, LHCGR, GLYAT, JPT1, KRTAP10-7, MPZ, ITLN2, STOML3, ELSPBP1, COX6B2, OR10A6, HCFC1, PROZ, FGF19, ALDH16A1, MYBPH, PRG2, CALN1, PLXNA3, AGBL1, OAZ3, HBQ1,
DENND1C, LAX1, PATZ1, OPN5, SLC22A14, IGHD, F13B, ZNHIT2, CCDC42, INSRR, DNAJB13, IMPG1, PTPN5, IL12B, TSPAN16, FEZF2, CRHBP, TLL2, NLRC4, MIF4GD, DUSP29, BARHL1, GP9, IL5RA, SNCB,
APBA3, ASGR2, CFP, CA6, OR4X2, TRMU, SPRED2, PDE6G, CYP2W1, CACNG2, LIME1, PRR14, CPO, WFDC3, INSL4, ASCL4, CKB, KCNA5, TRIM69, CORIN, FOXD2, TMOD4, ASTN1, TXNDC8, TAS1R2,
IL12RB1, ITIH4, GAS2L1, OR56B1, DNAJB8, PKD2L1, RGS1, PLA2G12B, CEACAM20, B9D2, OR5W2, PLA2G4B, FCRL6, JAML, CDKN2D, MS4A6E, HTR4, CLEC9A, KRT26, ANGPT2, AZU1, ACRBP, FIZ1, RASGEF1C, LGI4,
OR5B12, GDAP1L1, NMUR1, BTK, ZPBP2, SGCA, RTN4RL2, TXNRD2, FGF23, LRRC56, GIP, TRPC5, C1QB, SPATA22, PAFAH1B3, CD3D, CA10, SCN4B, GABRR1, PSKH2, EBI3, TNFSF11, C1QTNF8, SIX6, GPX6,
IRF4, ACTRT2, MAST1, ENPP6, IL17D, OR1C1, ZNF646, PTGIR, JSRP1, FGF20, SPZ1, HTRA4, CLPS, LCE3C, DMRT1, CETN1, BPESC1, RHAG, PLPP4, PNPLA5, MYO1H, BMP15, CLEC11A, LRRC3B, BEST4,
MST1R, OR13D1, CYP11B2, KCNIP2, HIC1, KRABD3, RFX4, ASIP, CPN2, CCS, NKG7, CD3E, KRTAP3-2, PNKP, ZBTB32, ASB16, RTBDN, DUSP26, ADAMTS8, FGL2, EPX, APBB1IP, KEL, ALB, IL16,
HABP2, PSMA8, NEUROD2, PIWIL2, IRS4, ADCYAP1R1, PNMA3, SERPINA10, GCM1, CACNG6, NOX4, OR51E2, AKAP4, CDH7, CFAP52, LGI3, PTGDR, RTP3, FGA, MYO3A, DBX2, NOXO1, SORCS1, RABEP2, KCNH4,
OPTC, CADPS, HNF1A, ADAMTS4, PHF21B, LORICRIN, LCT, SLC17A4, MEP1B, KCNQ4, IL10RA, C2, LILRA2, DLK1, APOA5, TMEM100, ELAVL3, ADAMTS18, BSND, HCN4, HRH3, KRTAP10-12, ATCAY, OR52M1, CCL19,
TCERG1L, PADI4, STAR, MYLK2, ZFPM1, ALOX12B, BDH1, CIAO3, NPM2, PIPOX, BRDT, DHDH, RBP3, TNR, EPS8L3, TLCD3B, HAO1, OR5AC2, GPR15, TDRD10, ACAN, CPA6, MAGEB6, ATP6AP1, C1QL2,
RGN, ADRA1A, GUCA1B, KCNA10, GDF10, MNDA, SLC39A12, NCKIPSD, SLN, CDH17, TMPRSS5, SLC6A20, OR4S2, KLK2, CCL13, TBC1D10A, CLDN19, NFIC, MYOZ3, HPR, ADCK5, CD5L, CST11, PDE2A, NKX2-3,
LRRC36, ASGR1, CCN5, PLCB2, GMFG, OR51A7, KRT84, CD244, LRRC4, RETNLB, KCNK12, DGCR2, MRPL58, C7, FBXW7, PAX5, SCGB1D4, GAPDHS, OPRPN, MCM2, SI, GSG1L, PMFBP1, GPR26, ADH7,
TAAR5, GRIK5, KCNB2, FOXN4, CIDEA, SLC7A13, PSPN, PDE6C, PRDM11, SOX12, H1-0, SCT, ITGA7, FAM47B, TNFRSF8, GC, DNAH10, MYO18B, ANKS3, GATA5, CRYBA4, THAP11, SOX10, PCK1, KLK3,
SLC25A19, PLD4, GABRB2, RAP2C, HSPB6, MUSK, COL11A1, ZMYND19, SCUBE1, SMAD6, PTGER1, PAX4, TM6SF1, GLI1, CLEC4F, TAL1, BAAT, KIF17, CSN3, RNF17, RAPGEF3, IL18RAP, TMEM105, KCNE1, HJV,
NT5C1A, MYOM1, ALX3, HIPK4, CAMK2N2, APOL5, TRPM3, SLC2A7, OR5A1, MAGEF1, POU2F3, AHSG, RGS18, HOXB8, CLEC14A, OR1N1, NCF4, GZMB, NEUROG1, FSHR, TMEM132D, CD28, OR10W1, PTCH2, TBX4,
CFTR, CEBPE, PRAM1, FADS6, KIF22, SEMA3F, MEGF11, DCST1, ITGA8, SLC9A3, WDR24, HBM, NRK, OR1M1, SGIP1, ECM2, GGA3, WFDC13, ASB15, FTMT, CA1, FCAR, HEMGN, IGSF6, FBXL8,
VSTM1, L3MBTL2, LRRC9, GPHA2, ARX, NEUROD4, JAKMIP1, WDR90, GP5, CST9L, CCIN, SLC39A4, CIMAP1C, MMP20, ZP4, GUCY1A2, SLC22A12, GPR152, LYL1, MTNR1B, OR2L13, KRTAP13-4, GLIPR1L1, SH2D6, OR52A1,
SLC7A9, NELL1, TCL1A, MEFV, OR9G4, STX1B, PEX16, EFCAB3, ROBO3, OR12D2, OTOA, RAI1, MCM5, PHKG1, CIITA, MOS, CCL26, IQCC, CCDC63, INGX, CD52, C1QTNF4, SLC13A4, LCN10, SLC24A4,
SYCP1, KCNK7, SCARF1, CARTPT, METRN, GPR34, MAZ, GLS2, AMIGO3, GUCY2D, CDH23, MTNR1A, OIT3, DIRC1, ABO, KCNA3, NPY, OR2F1, GALR2, FZD10, CACNG7, AP1B1, RSPO1, OPRL1, PRPH2,
OR6Q1, ADAM30, PTPRCAP, OR4A13P, BATF2, KIR3DX1, NAGA, PIWIL3, OLFM3, ASTL, GFI1B, SORCS3, CD40LG, ZMAT4, OR1L8, PPEF2, OR52B2, TLX1, ESX1, PRM1, CLRN3, PYCR3, REM2, DBP, KCTD8,
HPCAL4, RPA4, TRPM2, FERD3L, E2F2, ZBTB7C, VIP, LHX8, MMP12, CCR4, KRTAP23-1, RDH5, KCNV1, GHRH, TTLL10, CLCN1, TEX11, THAP7, UNKL, SPAM1, PDE6H, BEST2, LCTL, SSTR3, MUC4,
SMARCD2, SLC10A1, KLF2, BRS3, KLRC4, MAGEC3, AADACL2, CLEC4E, MXD3, FBXL14, DOK2, FBXL16, ADCY8, OR5T3, HAL, NPAS1, ARRDC1, OR2W5, BOLL, TAS2R41, SOX30, ANKRD35, ST18, SLC22A2, RGS3,
REG4, GIMAP7, YIPF7, OPRD1, CCDC17, ITPR1, OR4X1, GRIA4, PYY2, NMBR, BSN, ATP1B4, TMEM25, LIX1, ZFYVE26, CCDC140, GRIA3, CD1C, KCNC2, SEMA3G, RGSL1, CLDN2, FCSK, MEOX2, IZUMO1,
SLC5A7, MYOM3, RFTN2, ADH4, CYP19A1, COL9A3, H2BC6, ITGA2B, FOXD3, ZFP36L2, VSIG4, KRT27, MAP2K7, PRRG2, CDC42BPG, TESK2, NXPH3, FLT1, SLC28A2, ABCB11, ZNF696, ZNF575, EPHA8, OR2G2, TFF2,
PICK1, ABCA3, TPD52L3, VPS37D, OR5I1, OR7D4, KCNJ16, SMC1B, IL31, FOXE1, USH1C, MPG, CYP26A1, LTB4R2, LY6G5C, ROM1, CRYGN, VAX2, ADGRB1, NMUR2, SERPINA4, HRAS, TAS2R60, EPOR, UMODL1,
ZNF205, FBN3, SIGLEC9, SSTR1, ITIH1, PRKACG, CD8A, CDK5R2, PYDC1, SPNS1, AOC3, CACNG5, BTNL2, KNG1, A1BG, IRAG1, CD72, FBXL19, DSG4, CYP2C19, CHIA, TLR8, CCDC54, OR5K2, GAB3,
FAM43B, CHGA, DRC2, DHRS12, FLRT1, ZNF80, IRF7, DRD5, TM4SF20, SLCO6A1, ABHD14A, CD37, SLC26A3, DACH1, ADGRL4, OR8B12, OR51F1, IRF2BP1, CFAP53, WNT3A, CRIP3, DCST2, PLPP7, SLC17A7, TAC1,
B3GNT8, TREML2, TSHB, OXER1, PADI6, DNAJC17, SH3BP1, GAL3ST1, NKX6-3, SLC18A2, PRPH, CRP, CACNA1I, ERAS, IGLV3-10, SLC7A3, PPP4C, RXFP3, KRTAP8-1, ABCB1, LIPF, COL8A2, CRTAC1, ZNF764, TMPRSS12,
DKKL1, ACSBG1, OR7A5, GRM8, MBL2, RDH12, SLC26A8, DELEC1, RHBDD3, ZSCAN4, REEP6, OR1L1, IVD, PXT1, MYL7, KCNN1, LDB3, VSTM2A, PANX3, CSF2RB, NUDT16L1, SLC38A5, ASCL3, EHMT1, CACNG8,
RABIF, CSN2, PDE6B, LIPC, FEV, OR6Y1, KCNQ1, MAGEB1, GRAP2, GNRHR, TRIM67, KRT78, GFRA2, LYVE1, ARMCX4, CCDC141, NTS, EPO, TRPM6, PENK, WDR88, FAM78A, VPS18, ZCCHC12, KCNK13,
EGR4, ACSM1, CPA3, KCNK16, SLC24A5, CD53, OR1Q1, SP6, HAP1, SOX13, CHGB, PLA2G2E, GABRR2, KCNG4, POU3F3, L1TD1, GIMAP6, AKAP5, SLCO2B1, AGBL4, TMEM86B, TREML1, KCNA6, FGF18, FPR1,
GABRD, SPEF1, HCRTR2, LY6H, LIG1, ITIH2, LZTS1, MAP6, BRF1, AKR1D1, GLRA2, GSX2, CCR10, HTR6, TRAT1, ADCY2, LRP1B, SIRT6, DRP2, COL4A3, KCNJ10, NKD1, TRIM46, ARHGAP15, LRRC31,
PASD1, ERN2, MYBPC1, DDX25, ANKS4B, RNASE6, SLC27A5, TRAF3IP3, SEMA4A, HAS1, ACSL6, GPC2, ZBED3, OR9K2, OR8U3, UPB1, PROX1, CRNN, HCLS1, MCHR1, SLC6A4, PCDH15, DLX4, GRIK1, CACNA1B,
ICOS, DEAF1, POU3F1, HLF, OR6V1, EDAR, KRTAP6-2, FAM81B, GOLT1A, SLC16A6, KCNH6, KIRREL3, CDK5R1, HS3ST2, DNMT3L, R3HDML, NPPC, PODNL1, SLC26A9, ATP1B2, MOV10L1, RHPN1, NKPD1, TAT, ZBTB17,
MAP3K10, OPCML, SIRPD, FAM110A, GRM5, DALRD3, ADRA1D, OR51F2, ACTL8, MLANA, ADA2, TRGV5, SLC25A10, CTDP1, ADIPOQ, MYOCD, PNMA5, PIP5K1C, VWC2, PPY2P, KLK13, KRTAP11-1, GPR17, RGR, PCP2,
TNK1, WNT16, TESK1, MAGEB18, OR5AP2, NRXN2, NOL4, ITIH5, NAGPA, CTSW, NPR1, OR51I2, ABI3, AURKC, HAND1, CD34, C8G, ATP2B3, GRIN2C, FAM117A, PFKL, NPDC1, GRM3, ADRB3, SLC28A1,
GYS2, NEUROG2, PCDHA1, G6PC2, SLC13A2, GPT, IL10, SLC25A21, AVPR1A, CSRP3, UBE2U, DMRTC2, LUZP4, LYG1, TCL6, BCL2L10, FTHL17, SUCNR1, TLN2, CRYBA2, PHLDB3, OPN1SW, JAG2, TMEM88, OR2D3,
CPA1, VIPR2, LRRC43, ACD, LAT, FES, APOA1, MTMR1, MSX1, ADORA3, LRRC2, A4GNT, ESRRB, CACNA1A, IL17C, ZNF213, OR2M4, TLR7, IL9, MORC1, ST8SIA5, GSG1, PTPN23, OR1N2, COX4I2,
ZP2, RTL9, GPHB5, GCHFR, PNOC, TMEM80, ABCB5, APOE, ADM2, COL4A4, ADAM11, SH2D2A, SIGLEC7, RASL12, DMBT1, FGD2, IL12RB2, PLP1, RNF123, PLA1A, GARIN3, POU4F3, NOVA2, CTRC, SLC25A22,
SHARPIN, ARSL, ATP1A2, INHBE, ZNF524, ST8SIA2, NCAPH2, C8B, FLT4, RANGAP1, CACNG3, CPB2, PON1, HTR1E, PAK5, HIGD1B, RFX1, H4C7, RGS13, CCL21, EMILIN1, BLOC1S3, ITK, SLC27A3, ADAT3,
CASQ2, ANGPTL2, ERF, TELO2, ZCCHC3, OR13H1, HEPACAM, B4GALNT2, TBX10, USP50, NHERF2, KRTAP10-1, CHTF18, CENPM, LGALS2, HLX, CCDC85B, ADARB2, MAML1, DACT2, GHSR, ALAS2, FNDC5, POLG, GRIN2A,
BAIAP3, EDC4, FGR, PKNOX2, KLKB1, HOXB1, NKX2-2, IBSP, CYP21A2, BHMT, TBC1D16, ART5, ANGPT4, EFCAB5, OR13J1, DEFB118, GPR84, VTN, HTR3A, KCNA2, NLRP5, FABP7, DPP7, PLEK, CPT1B,
MAGIX, HOOK2, TEKT1, RNASE3, SMPX, KLHDC8A, SPTB, NTRK1, INSIG2, CEACAM21, OR6C2, NAGS, TSHR, KCNQ2, ADGRF3, PZP, OR10Z1, CRAT, MMP24, TMPRSS6, CD300LB, HPCA, SLC26A5, RPGRIP1, HCK,
SERPIND1, EPYC, ZNF689, CRYGC, SLITRK4, KLK14, HDAC4, ANKRD9, TAF7L, GIPC3, TREM2, KL, FUZ, CDX4, APOBEC3H, PDCD7, ABHD1, ZNF668, KCNE3, PABPC5, PTF1A, ODF4, GPR142, OR6B1, HIC2,
JMJD4, ICAM5, PNLDC1, OLFML1, RRAD, FGL1, PACSIN2, XRCC3, CLIC6, OR2AK2, MAPK8IP3, LSP1, TAS2R7, DUSP2, SLC45A2, RNASEH2A, F9, TMEM130, KISS1R, GIPC2, CPA2, F8, CLCA2, ZNF580, SNX22,
CYP2E1, KSR2, ADAMTS20, RTN4R, LY6G6E, CLDN20, NVL, GNB3, MIA2, CLEC12A, EGFL6, LAG3, PCDH12, TSSK2, SLCO1C1, TRPV5, TEX2, DKK2, AOAH, KCNJ5, CD1E, SQOR, PRDM16, SPSB4, SLA,
WDR64, NNAT, GCM2, SASH1, NISCH, TIGD5, ABCC6, FABP2, PMP2, CORO2B, CASKIN1, SCAND1, OR8A1, OR6W1P, NOS3, FOXA2, MAF, KLF15, GBA3, PRRT2, STUB1, TXK, ASB17, PLEKHH3, SLITRK2,
ALDH4A1, LILRA4, DAB1, ZNF576, KCNJ6, PRAP1, ZNF672, OR5P3, OR6B3, OR2F2, FAM124A, CDC42EP5, TBC1D17, HDC, KRTAP21-2, CBLN1, CLCA1, CILP2, LY9, TMIE, IGHA1, SLCO2A1, SLC67A1-AS, HRH2, LGALS12,
RXRG, AMPD1, ZNF768, CHL1, HOXD11, KRTAP9-3, MRPL54, CKMT2, CRISP2, PRIMA1, ACE, CPB1, COQ6, CCDC9, SPINT4, NPHP4, HOXD12, MIF, ITGAM, MAGEA8, DDX53, LSAMP, ADGRG5, CDX2, TMEM26,
ZFP42, KCNJ9, FGG, KCNJ12, SCGB1A1, CYTL1, RNF168, HOXC11, B3GNT6, LIMK2, PPP1R16A, ABCG8, CD164L2, RASL10A, SEZ6, MYL1, PPBP, PPP1R3B, COL13A1, LRRC32, LRRC52, SMPDL3A, ALKBH5, SLC22A13, AKT1,
OR52W1, PTPRT, OTOP1, IAPP, CHRNA1, STK11IP, GIMAP4, HEXIM2, DAOA, CPA5, SLC7A14, PAK4, SYNPO2L, FMR1NB, CNTNAP5, VIL1, FCRL3, PLA2G2D, ITPKB, CD38, BEST3, SLC2A5, TAGAP, ATP12A, OR10K1,
CTXN1, CAPN6, H3-4, CD1A, DYNLT5, GCKR, TBR1, RNASE9, TRPC6, CRTC1, NAT8, PLXNB3, TCF15, GPR62, PHETA1, SERPINI2, SMCP, THBS4, AGXT, OR5M8, SIGIRR, ASB5, RASGRP2, CRB1, CYP11A1,
OR4C13, CBLN4, YJU2, ADGRE1, FSCN2, HDAC10, BAHD1, MSTN, MYO7A, DDC, FRS3, UCP1, RNPEPL1, KCNA7, HTRA3, PNPLA2, SLITRK3, UBQLN3, RFFL, GNG8, PCSK1, ADGRB3, LRRTM2, TNFRSF18, GNLY,
VILL, CALML3, DYDC2, BHMT2, SEPHS2, PAGE1, IGSF10, PRKAG3, NRTN, PLAAT5, NUP210L, CCDC120, EVPL, FCRL4, ARHGEF16, FAM110B, SPATA1, VNN2, KCNJ1, NME3, RNPEP, PPFIA2, UPK3A, RAB37, FATE1,
DYNC2I2, SEMA5B, LALBA, LPO, MMP25, LCK, NT5M, UAP1L1, DEFA5, TSPOAP1, FCN1, WDR25, COL5A3, GATM, PAX3, LRIG1, DLGAP1, TMEM119, TFAP2D, HIRA, TAC4, MTTP, OR1D4, ANGPTL5, SLC7A4,
RAD51, SOST, MUC17, EIF2B5, NPTX1, SNTG1, SLC25A31, KLHDC7B, ATP2B2, DAZL, DCX, B3GALT6, TRAF2, MAGEB3, PSD2, CPXM2, PTPRN, TG, PRMT7, LTA, CES3, DSCAML1, KCNH3, SLC12A5, DNASE1L3,
OR8S1, PROKR2, MEP1A, VN1R5, ROBO4, FBXW9, MPST, EXOSC4, FZD1, SGTA, MS4A2, PHOSPHO1, CMKLR1, ZNF446, DUOX2, UNC5CL, FGFBP2, TXNDC2, MMP10, BICRA, CCDC28B, NTHL1, SOX18, SLC17A3, NAT9,
TSEN54, ALPI, MFAP1, KRT38, BRD1, C1QTNF2, NPAS3, TFPT, GRM4, CDH16, AQP4, ATOH8, TBXT, GDPD2, CD1D, MYCT1, FCGR3A, TBCD, GIMAP8, CSF3R, ALDH1A2, CRYAA, HOXA10, PTPA, ZC3H7B,
FBXW5, GAS2, TAAR6, NLRP3, RNF128, SYT6, OR3A3, AFP, SETBP1, INPP5E, DOCK2, PDZD7, CTNNA2, WBP2NL, OR8D2, SIRT4, GALNT14, OR4D11, TNFRSF17, PRF1, FLNA, WDR86, EMILIN3, VGF, MAP1S,
SPACA4, RTP1, VAV3, FXYD4, GMIP, VCAM1, CBX7, BTNL9, PELI3, UCK1, TERT, SIPA1L2, EDN2, TRPM4, ENTPD2, TMEM59L, CASKIN2, XAB2, PAPPA2, NRG2, CYBB, TFIP11, PNLIPRP2, SYT3, MMP9,
B4GALNT4, HSD3B2, USF1, SERPINA7, APEH, RGS22, MED16, CFAP100, DGKG, DYNLT2, OPA3, SEMA6C, ENAM, OR6F1, CCDC12, HOXD4, APOA2, CYP27B1, PARP10, TLE6, INMT, RBP5, GAMT, SH2D3C, CCNF,
HPSE2, CIC, NFE2, CCL17, OTP, GDF5, NRIP2, ICAM2, IRF8, SGSM3, WIF1, LST1, NEU2, OSM, TEKT3, CNDP1, COMT, LGALS4, HIVEP3, LRRC55, SALL1, OCA2, TEK, LAMC3, IL23R,
CFHR5, DDI1, PRG4, FBXO39, DLL1, FETUB, RFX2, GMEB2, PKP3, CLDN10, YPEL3, KRT28, GREM2, MKNK2, HCST, ASB10, SLC36A2, PLA2G3, ARG2, CRCT1, CHST1, MAGEE2, LYZL4, PLA2G2A, DMGDH,
TMEM179, DNASE2B, LHX1, TMPRSS11B, DMBX1, OR7G3, CPXM1, CHRNB4, CAPN11, RNF175, ACBD4, PER2, ITGB7, MAP3K15, FOXO4, FGFBP3, HDHD5, PAGE5, NOL3, KRTAP19-3, ARMC3, WWC3, SLFN13, SCAF1, SPON1,
ADORA1, MUCL3, ODF2L, PRRX2, SLC13A1, TTLL6, GRID1, SCN3B, CCDC62, GHR, TEX12, FAM9C, FDXR, ZDHHC24, RANBP3L, OR51A4, CHRNA3, OSBPL7, UBQLNL, ARHGAP30, EOMES, SPMAP2, ESS2, TOR2A, SV2B,
CCDC8, MRGPRX1, ST6GALNAC1, SLC25A28, RUNDC3A, CNOT12, LIPI, TUBGCP6, CLECL1, PMM1, CADM3, NKX2-1, VGLL2, SARDH, GATD1, SPAG6, ALX4, NANOS1, FOXR2, CA4, XKR3, PLXNC1, LENG9, WNT8A, PNPLA1,
ELMOD1, SMTN, SLCO1B1, SCRN2, MAEL, PAGE4, RELT, HAVCR2, CCL14, LRTM1, OR4C11, RARRES2, WDR49, FOLR3, LHFPL5, EVX1, NRG3, HAND2, RERE, NRGN, PIGZ, RAC3, P2RX2, EMX1, SCN3A,
ATXN7L2, CDO1, SLC2A2, LRRC17, GHRHR, NEB, LDB2, SPSB3, AKNA, MOGAT1, COL19A1, F11, USP44, KCNH5, FOLR2, FBP2, TAFA4, SAMSN1, CNTFR, MGRN1, GRIN3A, FCRL5, SERPINA6, CDAN1, CNGA2,
NOVA1, MEGF10, GDF7, ONECUT1, SYMPK, ITGA11, KRTDAP, FLT3LG, RGS9, ITGAL, KREMEN2, PRPF40B, RECQL4, TNF, SGCZ, AR, RASSF7, WNT2, AGXT2, DOT1L, OR6C1, DEFA4, COL24A1, NR1I3, FRAT2,
CST7, LDHD, MYH4, DPPA2, F5, MEPE, AGPAT2, SPHK1, WSCD2, CIDEC, PAQR4, RENBP, DUSP5, EPHA7, LRIT3, FANCG, SIGLEC5, TBC1D22A, MMP11, KCNAB3, DKC1, SLITRK1, SCN5A, GRM6, TNFRSF1B,
ANXA10, TRH, LGI1, CACNA2D3, MRPL55, MAGEE1, MLNR, BMP4, PEX5L, ARG1, DMRT3, ANGPTL3, PEX11G, SDF2L1, KLHL26, SGCD, DPF1, METTL27, STX11, OR51B4, OR6K6, TDRD9, UNC5D, SIRPB1, TRIM3,
ZNF395, SCARF2, TRPV6, CHRNA9, OR6S1, MS4A5, SYCE2, BEGAIN, ZNF692, CALCB, CAPN10, REXO1, ADAMTS14, UCN2, RIBC1, LRRTM3, ABCC8, GRIN2B, B3GAT1, OR1L3, DUSP13B, CHD5, COMMD5, PEX10, OR5P2,
TDH, SLC10A4, MYOT, TGM3, RCSD1, PIAS1, KRTAP15-1, TTC12, GNMT, DNHD1, MMEL1, TIMELESS, RAB3A, ATF5, GET3, C4BPA, C3AR1, CHAD, PGLYRP3, LIN28B, MLLT1, SERPINC1, KRTAP20-1, SLC17A6, ADH6,
ALDH1L1, ATP6V0D1, PLAC1, ADCYAP1, MCM6, KCNIP4, HSF4, VWF, AQP5, CLN6, SOX3, SIGLEC11, SYN3, FABP4, RAB3C, DEUP1, CNTN6, CA14, ST6GAL2, WDR18, KRT1, HSPB7, APRT, THBS2, ROR2,
CYP2C8, SIGLEC6, TRPV3, OPLAH, EFS, DEFB127, SLC5A4, GPR148, PRRG3, NPR2, LAMA2, COL15A1, OR10A7, ASPH, ABCD4, NECTIN1, ZNF74, HMG20B, CD300E, RASGRF2, SCML4, TDO2, MAT1A, APCS, ZNF771,
FBXL6, SYT10, GSTCD, THY1, SIRPG, C1QTNF1, RPAP1, FILIP1, MYOZ2, RAMP1, SLC5A11, ZNF517, IFNG, CASQ1, PRR18, ABCA6, HES4, NACA2, SFTPC, CNTNAP4, PLXDC1, TRIM11, B3GNT1, TLE5, SAMD1,
ARHGAP6, PRSS35, P4HA3, LMX1A, KCNJ2, KRT9, DGKI, RXRA, NCR2, DPT, TM4SF5, TAS2R16, PELI2, TMEM163, ADAMTSL1, CTBP1, G6PD, OR10A5, ABCD2, HVCN1, WSCD1, WFDC12, IL1RAPL1, IRX1, ASZ1,
TSLIG3C, IL11, THBD, CTNNA3, VIT, GZMH, DGKQ, GFOD2, RUNX1T1, CORO1B, VDR, AKAP3, ADAMDEC1, PEX26, LDLRAP1, KLK11, NPFFR2, PHKG2, PCSK2, DRD2, HS6ST2, TNNI3, HINT2, OR7A10, SIX1,
OVCH2, ZNF497, ABCA8, CRKL, OR13F1, C1QA, KRTAP13-2, KMT5C, PRMT8, MYRIP, ZNF560, DOK5, PPFIA3, ZSWIM3, TSPAN10, KIRREL2, CYP2C18, F7, KCNH8, CYP4F8, PPIB, GPR35, ZNF804B, NR2E1, CBLN3
